# cone-rod dystrophy 18

Organism: Rattus norvegicus
Source: Rat Genome Database disease ontology annotations
Evidence codes: ISO sequence orthology; ISS sequence or structural similarity

A cone-rod dystrophy that has material basis in homozygous mutation in the RAB28 gene on chromosome 4p15.

Genes annotated directly (1):
- Rab28 (RAB28, member RAS oncogene family): ISO from OMIM; ISO from ClinVar PMID:23746546; ISS from MouseDO

Identifier: DOID:0111024
Synonyms: CORD18; RAB28-RELATED DISORDERS
Parent terms: is a cone-rod dystrophy
